Teratozoospermia
Homo sapiens, Rat Genome Database disease ontology annotations

Presence of spermatozoa with abnormal morphology over 85 % in sperm.

Identifier: DOID:9002321
Synonyms: abnormal spermatozoa; abnormal spermatozoas; teratospermia; teratospermias; teratozoospermias
Parent terms: is a male infertility
Child terms with annotated genes: oligoasthenoteratozoospermia (14); male infertility due to globozoospermia (6)
Evidence codes: EXP inferred from experiment

Genes annotated directly (5):
- ATG5 (autophagy related 5): EXP from CTD PMID:37506864
- NECTIN2 (nectin cell adhesion molecule 2): EXP from CTD PMID:28689229
- NECTIN3 (nectin cell adhesion molecule 3): EXP from CTD PMID:28689229
- NOS3 (nitric oxide synthase 3): EXP from CTD PMID:29983398
- YTHDC2 (YTH N6-methyladenosine RNA binding protein C2): EXP from CTD PMID:34822792

Further genes annotated to more specific terms (20):
MDC1, SPATA16, KLHL33, SPATA20, CCDC62, POC1B, TCFL5, PPP4C, BCORL1, ZPBP, MLX, AGFG1, CFAP61, CCDC157, CFAP70, CFAP58, SPACA1, DPY19L2, MLH3, HSP90B1
